Transcription factor: KLF15 (KLF transcription factor 15)
Species: Homo sapiens
Database: DoRothEA, low-confidence levels D and E
Confidence scale: A (highest, curated) to E (lowest, predicted from motifs or co-expression)

Confidence E, negative mode of regulation (2):
RBP3 RHO

Confidence E, positive mode of regulation (707):
GNMT, PTPN13, SLC45A1, PDE10A, TRAPPC2L, TXNIP, PZP, AP2A1, WNT4, CRYAB, TFEB, NPIPB9, GSE1, ZFP90, RAB7B, LIMS2, TNK2, ADRA1B, ITPK1, KCNJ5-AS1, EBF2, FZD2, SUSD2, QTMAN, ADAMTS15,
TCF7L2, ENPP1, RNASE4, UBQLN4, TCEAL1, ARHGEF1, TUB, OAS3, TMEM204, EGFR, ADGRG3, ARSI, TAPBP, PALM, CLMN, GBP1, MXI1, SREBF1, MAPKAPK2, VWF, AOX1, FBXL16, ADH1B, ITGA2, HOATZ,
FGF3, MARCHF9, PTPRG, TSPAN9, SCN7A, YPEL1, DOCK10, NUMA1, MXRA5, PEAK3, SLC29A3, ZFAND5, EPB41L5, LSM14B, TCEAL3, PRDM11, PSORS1C1, TMEM63B, FBXO31, SHB, HIF3A, OTULINL, IGLON5, SPON2, TAF1,
MT1M, PSME2, FMC1, CLEC4E, RGCC, NADK, OLFM2, LOXL4, FOXC1, GABARAPL1, FMO1, CCDC102B, STAT1, HCN2, MPP3, RASD1, UFSP1, EML4, SERPING1, CXCL10, FOXS1, CCN5, TLCD3B, BAK1, SPHK2,
LRRC55, CCDC69, KLHL25, AGTR1, EVA1C, LAMB1, PBX2, TNNT1, SUSD5, USF3, AASS, UBAP1, ASB13, EIF4EBP3, GRINA, ACACB, HACD1, FXR1, IZUMO4, MYADM, TMEM213, PTPRJ, ATOH8, MT1E, HIVEP1,
PRXL2A, MID1IP1, SMTNL2, BCKDHA, AMOTL2, PBX3, ZNF492, SFXN2, DCHS1, MAMDC2, TMEM86A, CASTOR1, GRID1, STC2, FGF22, F8A1, MSRB1, JCAD, RGS16, EIF2B3, CDKN1C, GALNT17, TTC38, RUNX1, TMEM192,
C10orf55, TGIF2, ANG, ANKS1A, SEMA4G, GPN3, ACADL, PAOX, LPL, RPS6KA2, MAOA, LCN10, MMGT1, TPPP3, FZD5, HLA-F, SERPINF1, ZNF267, ZBTB22, MCOLN2, CSTF3, FIBIN, BMAL1, APOD, JADE1,
ARRDC2, FHAD1, OSBPL10, TMEM39B, GPX3, ALDH1L1, FZD7, TRIM13, IRS2, JAZF1, FGD4, LPAR3, LMO3, CTDSP1, ATF1, TSC22D3, CFAP410, XAB2, USP53, POPDC2, SOX4, ADH5, EEIG2, ARID3A, METTL23,
OSTF1, NFKBIE, OTUD7A, MTA2, DAP, TPM3, PDGFA, LIFR, KAT8, IGSF8, FAM53A, SRPX, KIAA1549, ALDH6A1, ZFP28, IRF1, LMO4, LRRC8A, TP53INP2, MAVS, SRI, NNMT, SLC7A8, FOXO1, PPP1R1B,
YES1, ADH1A, DIO3, AXIN2, MEF2D, CARMIL1, ALPL, SLC66A1LP, TMEM229A, ZNRF3, RERE, KLHL36, S100A16, SYTL4, SLC10A3, RCAN1, H2AJ, SEC22C, BARX1, FSTL3, PNMT, ZHX3, GAS6, HRH1, ELOA3P,
SIK1, ERRFI1, ADSS1, HYAL1, BDH1, ABCA6, OLAH, PIK3R1, BBC3, MTARC1, CCND3, PABIR3, FAM107A, EIF4E3, WRNIP1, CXXC5, TMT1A, PRODH, NCKIPSD, GPR68, FGF11, NPIPB6, COQ10A, LCN6, LSP1,
TGFB3, CACHD1, SZRD1, CA12, HOGA1, PINK1, IL7, TMEM150A, ADAMTS14, RASL10B, DCXR, JMJD6, LIN52, ZNF467, IKBKE, TMTC1, KCNB1, LAMC1, HUNK, BHLHE41, GREB1L, PIK3C2B, CCNB1IP1, ZBTB44, ADIPOR2,
MLYCD, LINC02881, HMOX2, FKBP14, CELF2, ALOX15B, MAP3K3, TMEM120A, DIRAS1, IGDCC4, GMPR, ZBTB16, RGS4, NRTN, GGT1, PPM1B, MPST, TACC1, SYBU, BEST1, CCDC12, SASH1, PMM1, AZGP1, PLXNB2,
SCGN, NREP, PTEN, BTG4, ID2, LZTS3, TENT4B, USF2, YBX2, TIMP4, ECHDC3, MT1X, RNF103, PDK4, STX6, AUTS2, ACTN1, NUDT16, ACSM3, ABITRAM, CYRIA, MLLT3, HNRNPF, HECW1, COL1A1,
ZNF106, MAP1LC3C, MERTK, CD151, EFHD1, FGF17, KLF13, TMEM132C, LSM5, KLF9, LMOD1, ENTPD8, SPOCK1, NIPSNAP3A, COQ8A, NETO1, KCTD1, FA2H, UBE2Q2, HGF, CPM, CTH, GCNT3, TMIGD3, VIT,
MTMR14, ELP1, LAMTOR2, BHLHE40, KLHL21, SLC16A12, LMBR1, STON1-GTF2A1L, ADARB2, CYRIB, FLVCR2, CRLF2, IP6K3, ATG2A, LRRC4, VSTM2B, ANKRD33B, NPR1, ESPN, EIF4EBP2, BEND6, CAVIN2, UCHL3, CHST7, TNFAIP6,
HRC, WNK3, WASF2, ARHGAP10, SMIM3, WDR19, NFATC2, WDR81, CEACAM4, CHKA, RBM10, BCL6, CHPT1, PPP1R26, ADRA2C, ALKAL2, TLE1, C11orf86, RAPGEF3, LDHD, SLC22A6, RASSF4, CLCNKA, PAFAH1B1, ADAM19,
ARMCX6, SLC25A18, AKAP13, MAGEA10, TNS2, FSCN1, WDR47, CCNT2, TLN2, RGS3, MRPL14, WDR45B, APLNR, ADHFE1, RAB11FIP1, RXRA, UBP1, IL32, NID1, CDC6, C15orf61, RNF10, IL33, LRTOMT, TLE5,
SENP2, STAMBPL1, AGFG2, CALCOCO2, ASL, TEX101, PLPP2, SLC16A14, PID1, CASP1, SERPINA3, MCCC2, SLC7A6, MANEAL, SPIRE1, SUN2, AVL9, NR2F1, CRABP2, ALDH18A1, USP34, PRX, CEBPB, PHLDA2, ETNK2,
NOVA2, AFMID, URM1, LIF, DIO2, RAB11FIP4, HK1, INPP5K, SEMA5A, TDO2, ZFHX3, MAGEE1, DBT, MACIR, TCAF1, MT2A, DNAJB5, SOX9, RPGR, MMUT, TIMP3, VXN, CST3, RTN1, GALNT15,
LRP5, RAB11FIP5, TNFSF13B, DEPTOR, ABHD6, GLUL, CAMKK1, COBL, ARMC12, AKAP12, CDO1, PLXNB1, MSI2, AHCY, TBC1D7, PRELP, MFGE8, MSANTD3, PXMP2, ZNF771, KDM4B, COL6A1, HAGH, CD200, SLC19A2,
TJP2, PPP1CB, PLAU, APCDD1, IL4I1, F3, CACNG4, MARCHF10, MKNK2, CD276, GHR, WARS1, KLHL26, REPS2, NDRG2, CMTR2, TMEM253, KREMEN2, MAF1, CD163, ZBED3, TSPYL2, GPIHBP1, ETV7, RASGRP1,
CYP4B1, BNIP3, SGF29, ABHD12, CARD16, PPP1R15B, DHTKD1, KCNQ2, GRM4, SFN, PEA15, TPST2, HDC, USP3, CRYL1, CCNDBP1, CBS, AIPL1, MCCC1, RELB, STAT5A, WDR72, RAI2, CACNA1A, TGIF2-RAB5IF,
MPHOSPH6, TCEAL4, ADI1, RCL1, ABCD1, POPDC1, SEPTIN9, LAMA2, NPTX2, S1PR5, SESN1, BCAP31, C1RL, EOLA1, PRKAG2, MED13L, PPARA, PER1, TOX2, OAF, SERPINF2, POLR2J, UBE4B, ASH1L, EPC1,
PWWP3B, HES1, PLIN2, CARD10, CMAS, DDIT4L, AKT2, NEXN, SAMHD1, ABAT, WNT7A, FBXO32, STON1, TGFBR3, RAB2A, PTPRM, SAMD14, ENPP2, SLC25A38, SLC66A2, HS3ST2, TSPAN14, TLDC2, RALGPS1, PARD3,
SH3PXD2B, PCYT2, CNR1, TFCP2L1, TAGLN2, ERGIC1, GPD1L, AFDN, THY1, RIGI, SLC1A3, INSR, DCLK2, CORO6, PLEKHF1, HPR, ZBTB21, CEBPD, PTGIS, SORT1, LZTS1, PKIA, EXT1, KHK, PRDX6,
FOXO3, ECE1, NEURL1, NFKB2, NAPA, IER3, RASGRP2, MICU3, DET1, FOLH1, PABIR2, CITED2, IDH1, PDE4A, FKBP5, TOB2, KLHL10, BCAR1, BCAT2, IQCB1, SPIN1, RIPOR3, SH3BP1, SEPTIN6, PDE2A,
NAA10, GABBR1, DOCK5, SPSB1, TTLL12, C8orf82, PKDCC, ASCC1, ITGA10, MOCS1, ZSWIM9, MXD4, CHRD, IRAK3, PHYHD1, FRS3, ZBTB18, SPARCL1, CCL8, GCDH, KCNQ4, PGM2, SLC29A4, TNFSF15, PNPLA2,
KIDINS220, HELZ2, OAZ2, RGR, WASF3, GCAT, MDGA2
